# Disease Exacerbation

Organism: Homo sapiens
Source: Harmonizome dataset DisGeNET Gene-Phenotype Associations
Set type: phenotype
Association: gene-phenotype associations curated from genetic association studies
Measurement: genetic association by data aggregation from genome-wide association and other genetic association studies

Genes (153):
ABCA13, ABCA7, ABCB1, ABCB4, ABCC1, ABCC11, ABCC6, ABCD4, ABCF1, ABCF2, ABT1, ACAD8, ALDH7A1, AMFR, APEX1, APOE, ARFGAP2, ARG2, ATF2, ATP7B, BCL2, BMI1, BOP1, CAT, CCND1,
CCNE1, CCT7, CD274, CDH1, CDH2, CDKL2, CGA, CHEK2, CLCN3, CLN3, CNPY2, COL7A1, COPS7A, CPSF1, CRYBG1, CSTA, CTNNB1, CTSB, CTSC, CYP2A6, DDB1, DPAGT1, E2F2, E2F4, E2F5,
E2F7, E2F8, EDNRA, EGF, EGFR, EPHA2, ERBB2, ERBB3, ESR1, EXOSC5, FAM168A, FGF2, FKBP2, FLT1, GJA1, GSTP1, HIF1A, HIKESHI, HNRNPL, HRAS, IDH3B, IL1A, IL1RAP, ING1, KDM1A,
KEAP1, KLK3, KRAS, LAMC2, M6PR, MKI67, MMP2, MRPL13, MRPS11, MRPS18B, MYC, NAXD, NBAS, NDUFA2, NDUFS1, NDUFV1, NOP56, PA2G4, PDHA1, PHB1, PIK3CA, PLPP1, POLR3K, PPP2R1A, PRDX3,
PRDX4, PREP, PRKAB1, PRPF19, PTEN, PTOV1, PTPA, PTPRF, PUS1, RAD23A, RANBP10, RAP1GAP, RCHY1, RIGI, RPL13, RPL15, RPL18, RPS15, RPS19, RPS21, RPS26, RPS6, RRM1, RRP9, RXRB,
SERBP1, SNRPB, SNX5, SOD2, SOD3, SREBF2, STAT1, SUCLG1, SYMPK, TAF15, TERT, TMEM63A, TOP1, TOP2A, TP53, TRAP1, TXNIP, UBXN1, URM1, VCP, VEGFB, WDR46, XPC, YAP1, YY1,
ZEB1, ZEB2, ZNF593

Link: https://www.disgenet.org/browser/0/1/0/C0235874
